Colorectal cancer recurrent
Homo sapiens, DisGeNET, all sources

UMLS: C0854750
Class: Neoplastic Process

Score below 0.1, mostly text-mined (16):
THAS, CEACAM5, KRAS, CEACAM3, CEACAM7, PSG2, MALAT1, RHOC, BCAT1, BRAF, EGFR, ITGB1, STAT3, COPS5, SMUG1, UGT1A1
